Organism: Homo sapiens
Source: Enrichr library Rummagene kinases
Set type: gene sets mined from supplementary tables of open-access papers
Resource: https://rummagene.com/

Genes (56):
SERPINE1, NCF1C, PARP1, MT-CYB, UCP3, SOD1, CYBB, AKR1B1, HBA2, MPO, G6PD, NOS3, SORD, ALB, NOX4, NOS1, UCP1, PRKCA, REN, HBD, HBA1, VEGFA, CCL2, AGT, NCF1,
SOD3, NOX1, RAC1, NCF2, ACE, NOS2, NCF1B, VCAM1, SOD2, MAOB, CAT, DUOX1, TGFA, COL4A1, NFKB1, COQ7, CYCS, AGTR1, INS, AKT1, CP, GSR, XDH, COL1A1, GSTCD,
UCP2, HBB, LEPR, NCF4, EDN1, CYBA

Gene list: PMC2988702-1755-8794-3-49-S12.XLS-With AbstractOnlyResult-Supplementary Table XIII The Key 53 ROS-Diabetes Targets Identifiable Using Only The Abstracts ROS1
Study: PMC2988702
